Gene list: Brain Tumor, Primary
Species: Homo sapiens
Database: Enrichr library DisGeNET
Set type: genes associated with a disease
Resource: https://www.disgenet.org

Genes (87):
ABCB1, ADAM19, ADAM8, ALK, AMOT, ANOS1, APC, AQP4, ATM, BCAN, CASP8, CASP9, CCND1, CD24, CD44, CDK4, CDKN2A, CTSB, CYP2C9, DAPK1, DLL1, DTX2, EGFR, EML4, FHIT,
FJX1, FUBP1, GABPA, GDNF, GJA1, GJB2, GRIN2B, HES5, HRAS, HSP90AA1, IDH1, IDH2, IL2, IQGAP1, IQGAP2, ITGB2, MDK, MDM2, MGMT, MHS6, MIR21, MIR92B, MLH1, MTHFR, MTR,
MTRR, MYCN, NAP1L1, NFE2L2, NQO1, NRARP, NRP1, OPTN, PCNA, PDGFRA, PMS2, PON1, PTCH1, RAF1, RASSF1, RELA, S100B, SIRT1, SMARCB1, SMO, SOD2, SOX10, SOX2, SOX9, SPP1,
STC1, SULT1A1, TGFBR2, TGM2, TIMP1, TP53, TRIM24, TWIST1, VEGFA, XRCC6P5, YAP1, ZHX2
